# Greenberg dysplasia

Organism: Drosophila melanogaster
Source: Alliance of Genome Resources disease annotations
Evidence codes: IEA electronic annotation

An inherited metabolic disorder characterized by a defect in cholesterol biosynthesis resulting in fetal hydrops, severe shortening of all long bones with a moth-eaten radiographic appearance, platyspondyly, disorganization of chondroosseous calcification, and ectopic ossification centers that has material basis in homozygous or compound heterozygous mutation in LBR on chromosome 1q42.12.

Associated genes (1):
- LBR (Lamin B receptor): implicated via orthology, IEA based on LBR (Hsa)

Identifier: DOID:0111588
Synonyms: autosomal recessive lethal chondrodystrophy with congenital hydrops; GRBGD; Greenberg Skeletal Dysplasia; HEM Dysplasia; HEM skeletal dysplasia; hydropic chondrodystrophy and prenatally lethal type
Parent terms: is a autosomal recessive disease; is a calcinosis; is a osteochondrodysplasia; is a inherited metabolic disorder; is a Hydrops Fetalis
